# maltose transmembrane transporter activity

Organism: Arabidopsis thaliana
Source: Gene Ontology annotations
Aspect: molecular function
Evidence codes: IBA biological aspect of ancestor; IDA direct assay; TAS traceable author statement

Enables the transfer of maltose from one side of a membrane to the other. Maltose is the disaccharide 4-O-alpha-D-glucopyranosyl-D-glucopyranose, an intermediate in the enzymatic breakdown of glycogen and starch.

Genes annotated directly (2):
- RCP1 (root cap 1 (RCP1)): enables, IDA PMID:14704427; TAS PMID:15862090; IBA
- AT5G17523 (maltose excess-like protein): enables, IBA

Further genes annotated to more specific terms (1):
SUC9

Identifier: GO:0005363
Synonyms: maltose porter activity
Parent terms: is a disaccharide transmembrane transporter activity
Child terms with annotated genes: maltose:proton symporter activity (1)
